Organism: Mus musculus
Source: Alliance of Genome Resources disease annotations
Evidence codes: IEA electronic annotation

Associated genes (1):
- Bmp4 (bone morphogenetic protein 4): implicated via orthology, IEA based on BMP4 (Hsa)

Disease: orofacial cleft 11
An orofacial cleft that has material basis in heterozygous mutation in the BMP4 gene on chromosome 14q22.
Identifier: DOID:0080404
Synonyms: nonsyndromic cleft lip with or without cleft palate 11; OFC11
Parent terms: is a orofacial cleft; is a cleft lip
